# VPS54

Organism: Homo sapiens
Source: miEAA, miRTarBase mature

microRNAs (7):
hsa-miR-21-5p hsa-miR-26b-5p hsa-miR-32-5p hsa-miR-877-3p hsa-miR-92a-3p hsa-miR-92b-3p hsa-miR-98-5p
